Organism: Homo sapiens
Source: miEAA, miRTarBase mature

microRNAs (2):
- hsa-miR-215-5p
- hsa-miR-192-5p

microRNA set: MTERF3
